Organism: Homo sapiens
Source: DIANA-TarBase v9

Targets supported by CLASH (2):
- KMT2D (lysine methyltransferase 2D)
- SMUG1 (single-strand-selective monofunctional uracil-DNA glycosylase 1)

Targets supported by Chimeric fragments, PAR-CLIP (1):
PSME3

Targets supported by HITS-CLIP (212):
ABCD4, ABCF2, ABCF2-H2BK1, ACTN4, ADCY9, ADGRV1, ALDH1L1, AMIGO2, ANGPT2, AP1AR, AP1G1, AP3D1, AP3M2, ASIC2, ASTN1, ATCAY, ATG2B, ATP1A2, ATP6AP2, BCL2L1, C1GALT1C1, C7orf25, CAMTA2, CCT8, CDC5L,
CDKL2, CFAP90, CHPF, CLSTN1, CLTC, CNTN2, COL1A2, COP1, CSNK1G3, CTSA, DCAF7, DCBLD2, DCLK1, DCTN1, DENND11, DHCR24, DOLK, DUSP8, EEF2, EGFL8, EHMT2, EIF2AK1, EMSY, ENO2, ENSG00000256646,
ENSG00000264324, ENSG00000268173, ENSG00000285245, ENSG00000285837, ENSG00000288894, ENSG00000289758, ENSG00000291239, EPAS1, ERBB4, ERC2, FBXL16, FRMD8, FRY, FSCN1, FZD3, GABRB1, GLS, GNAI1, GOLGA3, GRAMD2B, GRIN1, GTF2E2, GTPBP10, GUCY1A2, H2AC12,
HAUS2, HIF1A, HLF, HPS1, HTT, HYPK, ILK, INPP5A, ITPK1, JAKMIP1, JARID2, JMY, KCNAB2, KDM6A, KLHL4, KLHL9, KPNA3, LAMC1, LIFR, LONP2, LPIN2, LRRTM2, MARCHF6, MAST3, MCL1,
MCTS1, MED6, MFHAS1, MGAT2, MIA3, MPPED1, MSN, MT-CO1, MYH10, MYO5A, NALCN, NAPEPLD, NECAP1, NEK7, NEXMIF, NFASC, NFE2L1, NIPA1, NKAIN2, NLE1, NLGN1, NMNAT2, NUDT16L1, NUFIP2, ORMDL1,
OXSR1, PCDH7, PDE4A, PDZD4, PEX12, PHF20L1, PIANP, PIK3R2, PKN1, PKP4, PODN, POLR2B, POLR3C, PPA1, PPARD, PPFIA3, PPT2-EGFL8, PSAP, PSD3, PSMC5, PSMD13, PTGR2, PTP4A2, PTPRZ1, QARS1,
QSOX1, RAB33A, RALGDS, RAP2A, RASGRF2, RFX1, RGL1, RPA1, RPRD2, RPS6KA2, RRAGA, RRP12, RYR2, SDC4, SDHB, SEPTIN6, SETD5, SF3B1, SH3BP4, SLC41A1, SNTA1, SNX14, SPG7, ST18, STXBP5,
SYNE1, SYNJ1, TANC2, TBC1D7, TBC1D9, TENT4A, TM7SF3, TM9SF2, TMCC2, TMEM132A, TMEM50B, TMEM94, TNKS2, TPPP, TRAPPC12, TRIP12, TSC22D3, TSGA10, TSHZ1, TTN, TUBA1A, UBN2, UBQLN2, UBR4, UFD1,
UGGT1, UNC13A, USP42, UVSSA, VEZT, VIRMA, WDR47, XKR4, XPOT, ZNF18, ZNF365, ZNF568

Targets supported by HITS-CLIP, PAR-CLIP (13):
- DNAJA2 (DnaJ heat shock protein family (Hsp40) member A2)
- FMR1 (fragile X messenger ribonucleoprotein 1)
- GBF1 (golgi brefeldin A resistant guanine nucleotide exchange factor 1)
- GTF3C2 (general transcription factor IIIC subunit 2)
- HIPK2 (homeodomain interacting protein kinase 2)
- LDB1 (LIM domain binding 1)
- PSAT1 (phosphoserine aminotransferase 1)
- SART3 (spliceosome associated factor 3, U4/U6 recycling protein)
- TBL1XR1 (TBL1X/Y related 1)
- TLN1 (talin 1)
- TUBA1B (tubulin alpha 1b)
- UGCG (UDP-glucose ceramide glucosyltransferase)
- ZFAND3 (zinc finger AN1-type containing 3)

Targets supported by HITS-CLIP, qCLASH (1):
- SPAG9 (sperm associated antigen 9)

Targets supported by PAR-CLIP (243):
EIF4G2, ZBTB34, STRN, ZC3H18, SGK3, POM121, MYH9, C11orf58, PGD, TXNDC9, CCT5, PAN2, AXIN2, ETV5, HSPD1, BCL6B, BTG2, YARS1, SPOP, ARHGEF4, TMBIM6, ETS1, VCPIP1, RNF217, PPFIBP1,
SKP2, KDM1A, ARL15, HSH2D, CCND1, ERCC3, CREB3L2, EP300, ZBTB4, HNRNPUL1, YTHDF3, MRPL42, CCNT2, SRPK1, ZSCAN30, YIPF5, PDS5B, ZDHHC4, PCBP1, SBNO1, SRSF5, KDM2A, TRPM4, NUP210, ZNF281,
RBPJ, TMEM170A, TAOK1, MSMO1, DTNBP1, BRD1, MCM8, TRIB1, NUCLEOLIN, ARID5B, ATP5F1A, NUP205, RBM12, VARS1, TMEM258, IER3IP1, RABEP1, NDUFB6, PIGT, PICALM, CXCR4, NFAT5, FSTL5, CBR1, GOLGA1,
MYO1B, TUBA1C, EIF3K, KARS1, FNIP1, TAOK2, POLR2I, PI4K2B, RGS16, UBE3C, ATP2A2, GNPNAT1, PTPN12, ATXN2L, ANXA7, PCBP2, MED24, RAB11FIP5, DHX9, LRR1, TNRC6B, TXNRD1, FPGT-TNNI3K, CEP63, RASAL3,
CPD, GRB2, SLC71A1, GAS2L2, PIP4P1, SCARB1, TMEM87A, CERS2, CDK2, PPP1R12A, UBR5, SAR1A, RRM1, GRK2, BIRC6, RBM26, ABCC3, KLF7, RCC2, PRPF8, NMT1, SBNO2, POLD3, CCDC171, ZBTB47,
DAP3, MAZ, SLC25A3, ERLIN1, CALU, ABL1, ALG3, ZDHHC5, CDC6, SSB, IARS1, TRAF3, ZNF677, DNAJA1, KDM5C, GMPS, CCT3, SETD1B, SLTM, NR2F2, VPS35, KPNA1, SETD3, EPHA2, PLA1A,
ELL, SRI, NXT2, COQ9, SLC12A2, SETD2, TCF3, ATF3, FBXO28, SH3PXD2A, LETM1, DIP2B, ACACA, TMEM39B, SEMA4D, DCLRE1B, ATG13, IGF2R, CASP8AP2, PSMD6, VPS28, RIC1, RPS19, BMP2, CDKN1A,
ZMYND11, RPN2, TPX2, CALM3, RWDD1, STAG2, INPP5K, SUPT20H, SRRM2, ATP8A2, LRPAP1, ELF4, PCGF2, BAG4, SLC12A3, OCIAD1, ANKRD17, PEBP1, ERBIN, LMO4, PPT1, PPP3R1, SPHKAP, SF1, ASS1,
EPHB6, MARS1, AKT2, SPPL3, SPAG7, FNDC3B, TGM2, RPL17-C18orf32, SRSF11, PLAG1, ENSG00000251357, NR3C1, AFF4, DYRK1A, DDX5, TNRC6A, NAA20, CERS6, POM121C, HSPA8, SLC35C1, TUBB2B, AP1B1, BRD4, PPP2R5E,
DPAGT1, KNOP1, DDIT4, CCNB1, PIP5K1A, NOP9, RPL3, TOP2B, PNPT1, ATXN1, SMIM13, TP53I3, CARS1, NUMB, UHRF2, WDTC1, INSIG1, DAB2IP

Targets supported by qCLASH (6):
MRPL34, TMEM256-PLSCR3, FBXO11, GPKOW, ENAH, APRT

microRNA: hsa-miR-766-3p
